HECA (Homo sapiens): relations recorded in curated interaction databases

HECA interacts with BRD7 (BioGRID) [PMID 30940648]; CNOT9 (BioGRID) [PMID 29395067]; CUL3 (BioGRID) [PMID 35563538]; ELAVL1 (BioGRID) [PMID 19322201]; MEX3B (BioGRID) [PMID 29395067]; UNK (BioGRID) [PMID 29395067]; UNKL (BioGRID) [PMID 32460013]; YTHDF3 (BioGRID) [PMID 29395067].